Gene set: Spondyloenchondrodysplasia
Species: Homo sapiens
Database: Enrichr library GeDiPNet 2023
Set type: genes associated with a disease
Resource: http://gedipnet.bicnirrh.res.in/

Genes (22):
FLT1, BGN, DLL3, MATN3, ACP5, SOST, TRAPPC2, ADAMTSL2, COL2A1, COL9A1, BCL2, VEGFA, HSPG2, SIK3, COL11A1, KDR, GLB1, FLNA, CHST3, UFSP2, TRPV4, TONSL
